GO term: small nuclear ribonucleoprotein complex
Species: Macaca mulatta
Database: Gene Ontology annotations
Description: A ribonucleoprotein complex that contains at least one RNA of the small nuclear RNA (snRNA) class and as well as its associated proteins. These are typically named after the snRNA(s) they contain, e.g. U1 snRNP, U4/U6 snRNP, or 7SK snRNP. Many, of these complexes become part of the spliceosome involved in splicing of nuclear mRNAs. Others are involved in regulation of transcription elongation or 3'-end processing of replication-dependent histone pre-mRNAs.
Identifier: GO:0030532
Synonyms: small nuclear ribonucleoprotein; snRNP
Parent terms: is a Sm-like protein family complex; is a nuclear protein-containing complex; is a ribonucleoprotein complex
Child terms with annotated genes: U7 snRNP (4); spliceosomal snRNP complex (73); 7SK snRNP (3)
Aspect: cellular component
Evidence codes: IEA electronic annotation

Genes annotated directly: part of, IEA (6):
- SNRNP200 (small nuclear ribonucleoprotein U5 subunit 200)
- SLU7 (SLU7 homolog, splicing factor)
- SNRPG (small nuclear ribonucleoprotein polypeptide G)
- SNRPA1 (small nuclear ribonucleoprotein polypeptide A')
- ARFGEF1 (ADP ribosylation factor guanine nucleotide exchange factor 1)
- SNRPD2 (small nuclear ribonucleoprotein D2 polypeptide)

Further genes annotated to more specific terms (74):
A0A1D5R225, A0A5F7ZYR7, A0A5F8ABQ2, AAR2, AMDHD1, CD2BP2, DDX23, DDX39B, EFTUD2, F7HQG4, HEXIM1, HTATSF1, LARP7, LOC711104, LOC719351, LSM10, LSM11, LSM2, LSM3, LSM4, LSM5, LSM6, LSM7, LSM8, LUC7L,
LUC7L2, LUC7L3, MEPCE, PHF5A, PPIH, PRPF3, PRPF31, PRPF39, PRPF4, PRPF40A, PRPF40B, PRPF8, RBM42, RBMX2, RNPC3, SART1, SART3, SF3A1, SF3A2, SF3A3, SF3B1, SF3B2, SF3B3, SF3B4, SF3B5,
SF3B6, SNRNP27, SNRNP35, SNRNP40, SNRNP48, SNRNP70, SNRPA, SNRPB, SNRPB2, SNRPC, SNRPD1, SNRPD3, SNRPE, SNRPF, SNRPN, SNU13, TSSC4, TXNL4A, TXNL4B, U2SURP, USP39, ZCRB1, ZMAT2, ZRSR2
